Organism: Homo sapiens
Source: Enrichr library Enrichr Submissions TF-Gene Coocurrence
Set type: genes that most often occur with a transcription factor in gene lists submitted by users
Resource: http://amp.pharm.mssm.edu/Enrichr

Genes (299):
H1-2, DHX15, RPRD2, CENPF, PARP1, TCF4, SOCS2, PXDN, LRP1, G3BP1, CHEK2, ENO1, NFIB, SRSF1, DLC1, PHGDH, PKN1, DPYSL2, SYNCRIP, ACTB, ETS1, SGK1, MTHFD1, CCND1, EIF4B,
DUSP6, E2F3, DDIT4, STMN1, RARA, PDPK1, SRCAP, SMAD2, LAMC1, SRSF7, TSC22D1, DDX17, NFKB1, TRAF3, PLPP3, SMAD4, APP, BHLHE40, ZEB1, WNK1, HELZ, FOSL2, HSPA5, MCM6, NR3C1,
DNPEP, NFYB, POLR1B, HSPA4, FASN, MTHFD2, MAT2A, KPNB1, IRF1, HMGCS1, H2AX, NAT10, NUCKS1, NFIC, ID3, CHD7, VIM, JARID2, GTF2I, FKBP5, HOOK2, FOXO1, MAPK1, KDM2B, KIF11,
PSIP1, HOOK1, SMARCC1, NUCLEOLIN, NOP58, PRDX1, MSH2, CBX5, THBS1, CBFB, HSP90AB1, ACTN1, XRCC5, NFE2L1, DDX21, CTDSP2, ILF3, TOP2A, EFNA2, HNRNPA2B1, PDLIM5, JUND, CDK1, HNRNPU, DUSP1,
FSCN1, SLC2A1, MELTF, BCLAF1, PRG2, HSPA8, GDF15, SMC3, ADD3, FADS1, MXI1, CUX1, BTG2, SRSF3, NAP1L1, RBM14, RUNX1, HMGB2, NDRG1, MRTFA, CSE1L, YBX1, BCAT1, ZHX2, TXNIP,
LDHB, FOXO3, PIGU, ABLIM1, CCDC6, STK39, PTPN1, CD44, MARCKSL1, SLC11A2, NOP56, ZFP36L2, TNRC6B, UBE2H, TEF, AHNAK, MITF, ATF4, TP53, SRSF10, MEF2C, RXRA, ABCB1, CELSR1, ITM2C,
GPI, NFYA, FANCA, EGR1, PBX1, BCL6, SERBP1, NOLC1, MEIS2, SERPINB8, ZNF638, KDM1A, HSP90AA1, RREB1, NCOA3, IGF2R, HSPB1, TMPO, NPPC, FEM1C, VEGFA, TEAD1, CHD4, SMAD3, PITRM1,
BPTF, JUNB, NDRG3, HHAT, LIMA1, TUBB, CHD6, B3GNT2, EIF3A, BASP1, ID2, KLF6, AZIN1, PRKDC, SFPQ, MLF2, YWHAZ, FN1, MRPS7, MYH9, UGCG, FOS, JUN, EPRS1, POPDC1,
CKB, TFRC, CITED2, AURKB, STIP1, XPOT, CDKN1A, ATXN2, NASP, MATR3, PSAT1, GTPBP4, STAT2, SET, POLR1G, HECA, XBP1, RAD50, CAT, ZMYND8, GLUL, SCAMP1, SP1, RFX7, PIK3R1,
CCND2, HNRNPC, GSK3B, POLR2D, PRKCSH, CREB1, XPO1, CSTF3, ETV5, NCAPD2, PLEC, HNRNPH1, CCN2, MSH6, PER1, ETV1, LPP, PRNP, SOX4, DDOST, NFAT5, HNRNPA3, ZFHX3, RBMS1, ETS2,
RUVBL1, SLC38A2, ACLY, MAX, RCC2, HNRNPR, TCF12, DEK, RORA, FUBP1, LMNB1, DDR2, MRPS12, TCF3, LPAR1, RAN, HSPH1, GART, NFIA, HNRNPD, CYRIB, PTP4A3, DPYSL3, LRIG1, GSN,
SUPT16H, EP300, IGF1R, STAT6, STAT3, MYC, ATF1, KHSRP, CISD2, MTF2, FLNB, NCOR1, ASNS, STAT5B, CEBPB, ATF3, STAT1, SSB, RPAP3, NUP155, LGALS1, APLP2, LRPPRC, MCM3

Gene set: TFCP2
